Gene set: protein serine/threonine/tyrosine kinase activity
Species: Homo sapiens
Database: Harmonizome dataset GO Molecular Function Annotations
Description: Catalysis of the reactions: ATP + a protein serine = ADP + protein serine phosphate; ATP + a protein threonine = ADP + protein threonine phosphate; and ATP + a protein tyrosine = ADP + protein tyrosine phosphate. (Gene Ontology, GO_0004712)
Link: http://amigo.geneontology.org/amigo/term/GO:0004712
Set type: molecular function
Association: gene-molecular function associations from curated gene annotations
Measurement: association by literature curation

Genes (49):
- AKT1 (AKT serine/threonine kinase 1)
- CLK1 (CDC like kinase 1)
- DYRK1A (dual specificity tyrosine phosphorylation regulated kinase 1A)
- RPS6KA2 (ribosomal protein S6 kinase A2)
- DYRK1B (dual specificity tyrosine phosphorylation regulated kinase 1B)
- ACVR2B (activin A receptor type 2B)
- MAP3K1 (mitogen-activated protein kinase kinase kinase 1)
- MAP2K5 (mitogen-activated protein kinase kinase 5)
- MAPK14 (mitogen-activated protein kinase 14)
- MAP3K14 (mitogen-activated protein kinase kinase kinase 14)
- TTK (TTK protein kinase)
- CLK3 (CDC like kinase 3)
- MAP2K7 (mitogen-activated protein kinase kinase 7)
- MAP2K1 (mitogen-activated protein kinase kinase 1)
- SGK1 (serum/glucocorticoid regulated kinase 1)
- TESK2 (testis associated actin remodelling kinase 2)
- CLK2 (CDC like kinase 2)
- DYRK3 (dual specificity tyrosine phosphorylation regulated kinase 3)
- MAP3K3 (mitogen-activated protein kinase kinase kinase 3)
- DSTYK (dual serine/threonine and tyrosine protein kinase)
- MAP3K2 (mitogen-activated protein kinase kinase kinase 2)
- DYRK2 (dual specificity tyrosine phosphorylation regulated kinase 2)
- LRRK2 (leucine rich repeat kinase 2)
- MAP3K9 (mitogen-activated protein kinase kinase kinase 9)
- MAP2K4 (mitogen-activated protein kinase kinase 4)
- MAP2K2 (mitogen-activated protein kinase kinase 2)
- AURKA (aurora kinase A)
- TESK1 (testis associated actin remodelling kinase 1)
- PAK3 (p21 (RAC1) activated kinase 3)
- RPS6KB1 (ribosomal protein S6 kinase B1)
- PRKCG (protein kinase C gamma)
- PRKAA2 (protein kinase AMP-activated catalytic subunit alpha 2)
- CLK4 (CDC like kinase 4)
- MAP3K4 (mitogen-activated protein kinase kinase kinase 4)
- MAPK10 (mitogen-activated protein kinase 10)
- AURKC (aurora kinase C)
- AURKB (aurora kinase B)
- MAP2K6 (mitogen-activated protein kinase kinase 6)
- DYRK4 (dual specificity tyrosine phosphorylation regulated kinase 4)
- MAPKAPK5 (MAPK activated protein kinase 5)
- RPS6KA1 (ribosomal protein S6 kinase A1)
- PRKACA (protein kinase cAMP-activated catalytic subunit alpha)
- RELN (reelin)
- MAP2K3 (mitogen-activated protein kinase kinase 3)
- SBK2 (SH3 domain binding kinase family member 2)
- MAPKAPK3 (MAPK activated protein kinase 3)
- NEK1 (NIMA related kinase 1)
- TNK2 (tyrosine kinase non receptor 2)
- MAP3K7 (mitogen-activated protein kinase kinase kinase 7)
